positive regulation of protein localization to endosome
Canis lupus familiaris, Gene Ontology annotations

Any process that activates or increases the frequency, rate or extent of protein localization to endosome.

Identifier: GO:1905668
Synonyms: positive regulation of protein localisation in endosome; positive regulation of protein localization in endosome; up regulation of protein localisation in endosome; up regulation of protein localization in endosome; up regulation of protein localization to endosome; up-regulation of protein localisation in endosome
Parent terms: is a positive regulation of protein localization; is a regulation of protein localization to endosome
Regulates: positively regulates protein localization to endosome
Child terms with annotated genes: positive regulation of protein localization to early endosome (6)
Aspect: biological process
Evidence codes: IBA biological aspect of ancestor; IEA electronic annotation

Genes annotated directly (3):
- ABHD17A (abhydrolase domain containing 17A, depalmitoylase): involved in, IBA
- ABHD17B (abhydrolase domain containing 17B, depalmitoylase): involved in, IEA
- ABHD17C (abhydrolase domain containing 17C, depalmitoylase): involved in, IBA; IEA

Further genes annotated to more specific terms (6):
- DTX3L (deltex E3 ubiquitin ligase 3L)
- EGF (epidermal growth factor)
- EZR (ezrin)
- NF2 (NF2, moesin-ezrin-radixin like (MERLIN) tumor suppressor)
- RDX (radixin)
- SORL1 (sortilin related receptor 1)
